Organism: Homo sapiens
Source: Harmonizome dataset HMDB Metabolites of Enzymes
Set type: metabolite
Association: protein-metabolite associations by manual literature curation
Measurement: association by literature curation

Genes (77):
ABCB4 APOA5 ARFGAP1 ATP10A ATP10B ATP10D ATP11A ATP11B ATP11C ATP8A1 ATP8A2 ATP8B1 ATP8B2 ATP8B3 ATP8B4 ATP9A BDH1 CEPT1 CHKA CHPT1 CLC LCAT LPCAT1 LPCAT2 LPCAT3
LRAT LYPLA1 LYPLA2 MOGAT2 PCTP PCYT1A PCYT1B PEBP1 PEBP4 PEMT PITPNA PITPNB PITPNM1 PITPNM2 PITPNM3 PLA2G10 PLA2G12A PLA2G12B PLA2G15 PLA2G1B PLA2G2A PLA2G2C PLA2G2D PLA2G2E PLA2G2F
PLA2G3 PLA2G4A PLA2G4B PLA2G4C PLA2G4D PLA2G4E PLA2G4F PLA2G5 PLA2G6 PLB1 PLCD3 PLD1 PLD2 PLD3 PLD4 PLD6 PLSCR1 PLSCR2 PLSCR3 PLSCR4 PLSCR5 PLTP PNPLA6 PTDSS1 SCGB1A1
SGMS1 SGMS2

Gene set: PC(18:1(11Z)/20:0)
Link: http://www.hmdb.ca/metabolites/HMDB08076
